Organism: Homo sapiens
Source: ChEA3 tissue library, brain
Content: genes co-expressed with the factor in samples of this tissue

Co-expressed genes (300):
ZNF563 ACVR2A APOOL EIF4BP4 NABP1 SAG RP11-113I24.1 KIAA0408 KAT7 KLRD1 COX6CP8 GRAMD4P3 KCNA10 PGBD4 SENP7 CYP3A5 HNRNPA1P54 CTD-2062F14.2 MRGPRD Z97634.3 FAM228B EML6 AC006509.7 PTGIR CHST5
KLLN DNMT3A LCMT2 CFAP69 KLRK1 MCF2 MYLK3 PAN3 EMP2 REXO1L1P PGM5P2 ANKRD36C TOGARAM2 KIR3DX1 TRIM72 RP11-154D6.2 PLEKHA3 KYNU ANKRD36B MTHFD2P1 HTN1 ARHGAP15 PPM1N TMEM212 CCDC122
GALR1 KCNE4 NMD3 MRPS35P3 RP11-749H20.3 GBP4 KCNK6 RP11-10O17.1 ZC3H11D ADAMTSL3 FRK ADAM32 METTL21EP TRAPPC3L UGT1A1 CYSLTR1 FCRL5 ZNF471 SLC25A45 MARCKSL1P2 CPN2 PARP15 SULT1B1 ASTN2 AP002962.1
RBM17P2 RP11-536C10.3 ZBTB20 NDUFB10P2 DRP2 XAF1 ZNF33B HLA-DQA1 GSTO2 TCAF2 ZNF26 TNRC6B DELEC1 AC156455.2 FBXO15 ITGAX RP11-307A17.2 IKZF3 NXNL2 SLFN12L POU2AF1 CHST12 ZNF785 ZNG1C ALPK1
ZNF665 ANKRD36 TIGD1 MAB21L3 EMX2 RP1-76C18.1 ATP10B TNFRSF9 ZMYND19P1 HELB GGT6 AC008565.1 SCAND2P SPATA4 ACOT11 USP8 SCIN PSMD6 KCNMB1 BAZ2B RP11-568K15.1 GPLD1 POLR2J3 CLN5 FSIP2
MIXL1 SHISA9 KCNG4 PTGR3 MPV17L PNISR CNNM2 KCNJ2 RP11-484L7.2 DYNAP SFT2D2 TNFAIP8 HCAR1 SCYL3 FAM241A LECT2 BMS1P2 RP11-628J14.1 MIPOL1 GBP1P1 NOPCHAP1 RPAP2 DPPA4 ADH4 MDM4
RASEF WDPCP KLK11 EYS TBC1D8B CHP2 SPDYE16 ABCA9 CCDC169 WTIP MARVELD2 GCM1 CA5A SPP2 MLLT3 RGPD5 CFAP251 SHOC1 RBM25 CCDC125 LINC02898 NME7 PCDHA4 PEAK1 NIBAN3
LDHAL6CP ERVW-1 PHC3 RP11-157L3.11 SPTLC3 RP11-484L7.1 CCDC30 ODF2L GDPGP1 INTU OPRD1 MSR1 ITK ZNF121 ANKLE1 SYT14 HTN3 AMD1P4 PKD1L2 LCLAT1 FOXP1 PDGFA NPFFR1 SPN ZNF688
POTEC SHISAL2A ATAD3C KCNE1 RP11-153M7.3 ABO STAG3L3 TNFSF13B CA5B RDH16 STK3 MTND6P4 TRA2A ACSM2A EPPIN SREK1 FFAR2 SPATA6L KCNJ15 EFCAB6 C4orf36 PDE6A TASL MTCO2P12 SLC35A3
F2RL3 ASB3 SLC25A16 CASP10 SACK1F C4BPB SULT1A1 TECRL ZNF891 NPIPB4 PCDHGA10 PIAS2 CCNB3P1 FMO5 GADL1 INO80C SLC25A48 TRIM38 SCRG1 ANKRD20A3P AKR1B15 C2orf81 REL SLC22A25 CTCFL
USHBP1 HSD17B2 TPH2 LRRC10 ZSCAN30 LRRC69 SH2D3A LRTM1 UGT2A1 TMEM236 PRRG4 RNF125 LMOD3 ZNF557 NUPR1 CFLAR BTN3A2 NEMF SIGLEC10 GLIPR1L2 TAC4 MORC4 ATXN3 ASPA HTRA4
SEC14L6 GLB1L3 TPTEP1 TSLIG3C ACER1 CTC-281F24.3 LPIN3 TCF23 RPS6KA5 CPEB1 NUGGC CCDC144A SP100 SDCCAG8 HLA-V CALM2P2 EFCAB3 FAM221A KMT2E C1orf105 AC000367.1 CNKSR3 RP11-402K9.1 RP11-358L22.2 ACSF3

Transcription factor: ZNF333 (zinc finger protein 333)
